Organism: Mus musculus
Source: miEAA, miRPathDB GO Cellular component mature

microRNAs (7):
mmu-miR-7650-3p mmu-miR-3058-5p mmu-miR-1224-5p mmu-miR-673-3p mmu-miR-1191b-3p mmu-miR-1968-5p mmu-miR-615-5p

microRNA set: Golgi apparatus
